# 15901920-Table8

Organism: Homo sapiens
Source: Harmonizome dataset GeneSigDB Published Gene Signatures
Set type: PubMedID
Association: gene-PubMedID associations by PubMedID of publication reporting gene signature
Measurement: association by data aggregation

Genes (23):
- APOC1 (apolipoprotein C1)
- ATP1B3 (ATPase Na+/K+ transporting subunit beta 3)
- COL5A1 (collagen type V alpha 1 chain)
- CRISPLD2 (cysteine rich secretory protein LCCL domain containing 2)
- CUZD1 (CUB and zona pellucida like domains 1)
- DES (desmin)
- ENO1 (enolase 1)
- GAS6 (growth arrest specific 6)
- GOT1 (glutamic-oxaloacetic transaminase 1)
- GSTM3 (glutathione S-transferase mu 3)
- GSTM5 (glutathione S-transferase mu 5)
- HSPB1 (heat shock protein family B (small) member 1)
- IGFBP3 (insulin like growth factor binding protein 3)
- MT3 (metallothionein 3)
- NNAT (neuronatin)
- PKM (pyruvate kinase M1/2)
- POSTN (periostin)
- PTPN1 (protein tyrosine phosphatase non-receptor type 1)
- S100G (S100 calcium binding protein G)
- SCD (stearoyl-CoA desaturase)
- TAGLN (transgelin)
- TPI1 (triosephosphate isomerase 1)
- TPM2 (tropomyosin 2)

Study: PMID:15901920
Link: http://genesigdb.org/genesigdb/signaturedetail.jsp?signatureId=15901920-Table8
